inhibin binding
Mus musculus, Gene Ontology annotations

Binding to an inhibin monomer, any of the polypeptides that combine to form activin and inhibin dimers.

Identifier: GO:0034711
Synonyms: inhibin monomer binding
Parent terms: is a protein binding
Aspect: molecular function
Evidence codes: IEA electronic annotation; IPI physical interaction; ISO sequence orthology

Genes annotated directly (5):
- Acvr2a (activin receptor IIA): enables, IPI with UniProtKB:P08476 PMID:7890768; ISO
- Igsf1 (immunoglobulin superfamily, member 1): enables, IEA; ISO
- Inha (inhibin alpha): enables, ISO; IEA
- Acvr2b (activin receptor IIB): enables, ISO
- Acvr1b (activin A receptor, type 1B): enables, IEA; ISO
